GMFG (Homo sapiens): relations recorded in curated interaction databases

GMFG interacts with CAMK1D (IntAct/BioGRID) [PMID 21988832]; CLSTN1 (BioGRID) [PMID 33961781]; EP300 (BioGRID) [PMID 30110629]; FN3K (BioGRID) [PMID 33961781]; GMFB (BioGRID) [PMID 33961781]; HSPA14 (IntAct/BioGRID) [PMID 28514442]; KLK10 (BioGRID) [PMID 33961781]; LANCL2 (IntAct/BioGRID) [PMID 28514442, 33961781]; PRUNE1 (IntAct/BioGRID) [PMID 28514442, 33961781]; PSD (IntAct/HPRD) [PMID 16169070]; SPATA8 (BioGRID) [PMID 33961781]; U2AF2 (BioGRID) [PMID 26641092]; VANGL1 (IntAct/BioGRID) [PMID 21988832]; VAT1 (BioGRID) [PMID 33961781]; ZRANB1 (BioGRID) [PMID 35944360].